Organism: Macaca mulatta
Source: Gene Ontology annotations
Aspect: molecular function
Evidence codes: IBA biological aspect of ancestor; IEA electronic annotation

Genes annotated directly (1):
- SLC36A3 (solute carrier family 36 member 3): enables, IBA

Genes annotated directly: enables, IEA (4):
SFXN1, SLC38A3, SLC3A2, SLC7A8

Genes annotated directly: enables, IBA; IEA (4):
SLC1A4 SLC36A1 SLC36A2 SLC36A4

GO term: L-alanine transmembrane transporter activity
Enables the transfer of L-alanine from one side of a membrane to the other. L-alanine is the L-enantiomer of 2-aminopropanoic acid.
Identifier: GO:0015180
Parent terms: is a L-amino acid transmembrane transporter activity; is a alanine transmembrane transporter activity
